Organism: Rattus norvegicus
Source: Gene Ontology annotations
Aspect: biological process
Evidence codes: IBA biological aspect of ancestor

Genes annotated directly (1):
- Pfdn5 (prefoldin subunit 5): involved in, IBA

GO term: RNA polymerase I assembly
The aggregation, arrangement and bonding together of a set of components to form the eukaryotic RNA polymerase I complex.
Identifier: GO:1990113
Synonyms: DNA-directed RNA polymerase I complex assembly; RNA Polymerase I complex assembly
Parent terms: is a protein-containing complex assembly
